Relations of Homo sapiens MAGEC2 in curated interaction databases, through Pathway Commons

MAGEC2 interacts with AP2M1 (BioGRID) [PMID 19380743]; ATF2 (BIND) [PMID 15546613]; ATM (BioGRID) [PMID 23096706]; BRD4 (BioGRID) [PMID 32416067]; CTCF (BIND) [PMID 15669143]; CUL1 (BioGRID) [PMID 26540345]; E2F1 (BIND) [PMID 11799066, 11799067]; E2F2 (BIND) [PMID 11799066]; E2F3 (BIND) [PMID 11799066]; E2F4 (BIND) [PMID 11799066, 11799067, 15525513, 15782160]; EID2 (BioGRID) [PMID 21364888]; EID3 (BioGRID) [PMID 21364888]; FBXW7 (BioGRID) [PMID 26540345]; GLE1 (IntAct) [PMID 32814053]; H3-3A (BIND) [PMID 15669143]; H3-3B (BIND) [PMID 15669143]; JUN (BIND) [PMID 15546613]; MAGEB10 (IntAct/BioGRID) [PMID 28514442, 33961781]; MAGEB2 (BioGRID) [PMID 33961781]; MDM2 (BioGRID) [PMID 35927984]; MNAT1 (BioGRID) [PMID 25590999]; NSMCE4A (BioGRID) [PMID 21364888]; P4HA3 (IntAct/BioGRID) [PMID 25416956, 31515488]; PBX3 (IntAct/BioGRID) [PMID 25416956]; PCGF6 (BioGRID) [PMID 25590999].
MAGEC2 interacts with POLR2A (BIND) [PMID 15899964]; RBL1 (BIND) [PMID 11799066]; RBL2 (BIND) [PMID 11799066, 15525513]; RBX1 (BioGRID) [PMID 26540345]; RNF166 (BioGRID) [PMID 25590999]; SKP1 (BioGRID) [PMID 26540345]; SOX2 (IntAct/BioGRID) [PMID 23667531]; SPRED1 (IntAct) [PMID 32814053]; SSX1 (IntAct/BioGRID) [PMID 25416956]; SSX2 (IntAct/BioGRID) [PMID 25416956]; SSX2B (IntAct/BioGRID) [PMID 25416956]; STAT3 (BioGRID) [PMID 27775077]; TAF1 (BIND) [PMID 15899964]; TAF9 (BioGRID) [PMID 29257297]; TP53 (IntAct) [PMID 20864041]; TRAF4 (BioGRID) [PMID 25590999]; TRIM28 (IntAct/BioGRID) [PMID 20864041, 21277283, 23096706, 24866244, 27775077, 28394358 and 4 more]; TRIM67 (BioGRID) [PMID 36215168]; TRIM8 (BioGRID) [PMID 25590999]; TSC1 (IntAct) [PMID 32814053]; UBA1 (IntAct) [PMID 20864041]; UBC (IntAct) [PMID 20864041]; UBE2H (IntAct) [PMID 20864041]; UBR3 (BioGRID) [PMID 25590999]; YARS1 (IntAct) [PMID 32814053].
MAGEC2 interacts with ZMYND11 (BioGRID) [PMID 24866244].